circadian rhythm (GO:0007623)
Mus musculus, miEAA, GO Annotations indirect mature

microRNAs (155):
mmu-miR-199b-3p, mmu-miR-206-3p, mmu-miR-132-3p, mmu-miR-343, mmu-miR-19b-3p, mmu-miR-200a-3p, mmu-miR-23a-3p, mmu-miR-18a-5p, mmu-miR-692, mmu-miR-27a-3p, mmu-miR-3065-5p, mmu-miR-9-5p, mmu-miR-470-5p, mmu-miR-541-5p, mmu-miR-30a-5p, mmu-miR-124-5p, mmu-miR-7026-3p, mmu-miR-17-5p, mmu-miR-324-3p, mmu-miR-425-5p, mmu-miR-686, mmu-miR-452-3p, mmu-miR-301b-3p, mmu-miR-344d-3p, mmu-miR-344g-5p,
mmu-miR-134-5p, mmu-miR-340-5p, mmu-miR-10a-5p, mmu-miR-344f-5p, mmu-miR-466q, mmu-miR-466o-3p, mmu-miR-669a-3p, mmu-let-7d-5p, mmu-miR-124-3p, mmu-miR-410-3p, mmu-miR-3089-5p, mmu-miR-217-5p, mmu-miR-878-5p, mmu-miR-34a-5p, mmu-miR-22-3p, mmu-let-7b-5p, mmu-miR-466d-5p, mmu-miR-106b-5p, mmu-miR-129-5p, mmu-miR-342-3p, mmu-miR-380-3p, mmu-miR-669c-3p, mmu-miR-145a-5p, mmu-miR-6902-3p, mmu-miR-127-5p,
mmu-miR-362-3p, mmu-miR-3090-5p, mmu-miR-29a-3p, mmu-miR-129-2-3p, mmu-miR-122-5p, mmu-miR-669d-5p, mmu-miR-466m-3p, mmu-miR-466p-3p, mmu-miR-669b-5p, mmu-miR-15a-5p, mmu-miR-466f-3p, mmu-miR-7a-5p, mmu-miR-346-3p, mmu-miR-136-5p, mmu-miR-511-5p, mmu-miR-377-3p, mmu-miR-20b-5p, mmu-miR-466k, mmu-miR-3112-5p, mmu-miR-466l-3p, mmu-miR-3064-5p, mmu-miR-1894-5p, mmu-miR-138-5p, mmu-miR-199a-5p, mmu-miR-669f-3p,
mmu-miR-3087-3p, mmu-miR-7008-3p, mmu-miR-3085-3p, mmu-miR-5128, mmu-miR-362-5p, mmu-miR-214-3p, mmu-miR-5098, mmu-miR-466i-3p, mmu-miR-26a-5p, mmu-miR-411-3p, mmu-miR-669o-3p, mmu-miR-7b-5p, mmu-miR-494-3p, mmu-miR-669a-3-3p, mmu-miR-27b-3p, mmu-miR-223-3p, mmu-miR-10a-3p, mmu-miR-204-5p, mmu-miR-181a-5p, mmu-miR-504-5p, mmu-miR-128-3p, mmu-miR-3960, mmu-miR-20a-5p, mmu-miR-146a-5p, mmu-miR-1968-5p,
mmu-miR-466b-3p, mmu-miR-16-5p, mmu-miR-669h-3p, mmu-miR-5101, mmu-miR-125a-3p, mmu-miR-1199-5p, mmu-miR-3618-3p, mmu-miR-142a-3p, mmu-miR-669k-3p, mmu-miR-1192, mmu-miR-297a-5p, mmu-miR-3473c, mmu-miR-155-5p, mmu-miR-466c-3p, mmu-miR-329-3p, mmu-miR-129-1-3p, mmu-miR-34b-5p, mmu-miR-323-3p, mmu-miR-335-3p, mmu-miR-3102-5p, mmu-miR-484, mmu-miR-93-5p, mmu-miR-27a-5p, mmu-miR-218-5p, mmu-miR-149-5p,
mmu-miR-495-3p, mmu-miR-466l-5p, mmu-miR-3072-3p, mmu-miR-125b-5p, mmu-miR-195a-5p, mmu-miR-10b-5p, mmu-miR-466i-5p, mmu-miR-376c-3p, mmu-miR-30d-5p, mmu-miR-467f, mmu-miR-709, mmu-miR-146b-5p, mmu-miR-186-5p, mmu-miR-30e-5p, mmu-miR-133a-3p, mmu-miR-761, mmu-miR-344e-3p, mmu-miR-1195, mmu-miR-205-5p, mmu-miR-7013-3p, mmu-miR-1a-3p, mmu-miR-344-3p, mmu-miR-381-3p, mmu-miR-669m-3p, mmu-miR-23b-3p,
mmu-miR-452-5p, mmu-miR-539-3p, mmu-miR-590-3p, mmu-miR-106a-5p, mmu-miR-29b-3p
